Gene set: TG(18:1(11Z)/20:5(5Z,8Z,11Z,14Z,17Z)/18:4(6Z,9Z,12Z,15Z))
Species: Homo sapiens
Database: Harmonizome dataset HMDB Metabolites of Enzymes
Link: http://www.hmdb.ca/metabolites/HMDB49633
Set type: metabolite
Association: protein-metabolite associations by manual literature curation
Measurement: association by literature curation

Genes (34):
- APOA1 (apolipoprotein A1)
- APOA4 (apolipoprotein A4)
- APOA5 (apolipoprotein A5)
- APOB (apolipoprotein B)
- APOC3 (apolipoprotein C3)
- APOE (apolipoprotein E)
- CD36 (CD36 molecule (CD36 blood group))
- CEL (carboxyl ester lipase)
- CES1 (carboxylesterase 1)
- CETP (cholesteryl ester transfer protein)
- CPT1A (carnitine palmitoyltransferase 1A)
- CPT1B (carnitine palmitoyltransferase 1B)
- CPT2 (carnitine palmitoyltransferase 2)
- DGAT1 (diacylglycerol O-acyltransferase 1)
- DGAT2 (diacylglycerol O-acyltransferase 2)
- LIPA (lipase A, lysosomal acid type)
- LIPC (lipase C, hepatic type)
- LIPE (lipase E, hormone sensitive type)
- LIPF (lipase F, gastric type)
- LIPG (lipase G, endothelial type)
- LPL (lipoprotein lipase)
- MGLL (monoglyceride lipase)
- MOGAT1 (monoacylglycerol O-acyltransferase 1)
- MOGAT2 (monoacylglycerol O-acyltransferase 2)
- MOGAT3 (monoacylglycerol O-acyltransferase 3)
- MTTP (microsomal triglyceride transfer protein)
- P4HB (prolyl 4-hydroxylase subunit beta)
- PLB1 (phospholipase B1)
- PNLIP (pancreatic lipase)
- PNLIPRP1 (pancreatic lipase related protein 1)
- PNLIPRP2 (pancreatic lipase related protein 2 (gene/pseudogene))
- PNPLA3 (patatin like domain 3, 1-acylglycerol-3-phosphate O-acyltransferase)
- PNPLA4 (patatin like domain 4, phospholipase and triacylglycerol lipase)
- SLC27A1 (solute carrier family 27 member 1)
